Organism: Saccharomyces cerevisiae S288C
Source: Alliance of Genome Resources disease annotations
Evidence codes: IEA electronic annotation

Associated genes (1):
- RPO31 (DNA-directed RNA polymerase III core subunit RPO31): implicated via orthology, IEA based on POLR3A (Hsa)

Disease: Wiedemann-Rautenstrauch syndrome
A progeroid syndrome that is characterized by intrauterine growth retardation, failure to thrive, short stature, a progeroid appearance, hypotonia, and variable mental impairment and that has material basis in compound heterozygous mutation in the POLR3A gene on chromosome 10q22.
Identifier: DOID:0081333
Synonyms: neonatal progeroid syndrome; neonatal pseudo-hydrocephalic progeroid syndrome; WDRTS; WIEDEMANN-RAUTENSTRAUCH-LIKE PROGEROID SYNDROME
Parent terms: is a autosomal recessive disease; is a progeroid syndrome; is a progeria; is a Fetal Growth Retardation
